# peptidyl-proline 4-dioxygenase activity

Organism: Mus musculus
Source: Gene Ontology annotations
Aspect: molecular function
Evidence codes: IBA biological aspect of ancestor; IEA electronic annotation; ISO sequence orthology; ISS sequence or structural similarity

Catalysis of the reaction: peptidyl L-proline + 2-oxoglutarate + O2 = peptidyl trans-4-hydroxy-L-proline + succinate + CO2.

Genes annotated directly (3):
- Egln1 (egl-9 family hypoxia-inducible factor 1): enables, IBA
- Egln2 (egl-9 family hypoxia-inducible factor 2): enables, ISS; IBA; ISO; IEA
- Egln3 (egl-9 family hypoxia-inducible factor 3): enables, ISS; IBA; IEA; ISO

Further genes annotated to more specific terms (5):
- P4ha1 (procollagen-proline, 2-oxoglutarate 4-dioxygenase (proline 4-hydroxylase), alpha 1 polypeptide)
- P4ha2 (procollagen-proline, 2-oxoglutarate 4-dioxygenase (proline 4-hydroxylase), alpha II polypeptide)
- P4ha3 (procollagen-proline, 2-oxoglutarate 4-dioxygenase (proline 4-hydroxylase), alpha polypeptide III)
- P4hb (prolyl 4-hydroxylase, beta polypeptide)
- P4htm (prolyl 4-hydroxylase, transmembrane (endoplasmic reticulum))

Identifier: GO:0031545
Parent terms: is a peptidyl-proline dioxygenase activity
Child terms with annotated genes: procollagen-proline 4-dioxygenase activity (4); hypoxia-inducible factor-proline dioxygenase activity (4)
